# peptidase inhibitor activity

Organism: Macaca mulatta
Source: Gene Ontology annotations
Aspect: molecular function
Evidence codes: IBA biological aspect of ancestor; IEA electronic annotation

Binds to and stops, prevents or reduces the activity of a peptidase, any enzyme that catalyzes the hydrolysis peptide bonds.

Genes annotated directly (1):
- SIMC1 (SUMO interacting motifs containing 1): enables, IBA; IEA

Genes annotated directly: enables, IEA (28):
- WFDC10B (WAP four-disulfide core domain 10B)
- CST7 (cystatin F)
- WFIKKN2 (WAP, follistatin/kazal, immunoglobulin, kunitz and netrin domain containing 2)
- SPINK1 (serine peptidase inhibitor Kazal type 1)
- SPINLW1 (epididymal peptidase inhibitor)
- CST3 (cystatin C)
- TNNC2 (troponin C2, fast skeletal type)
- TFPI (tissue factor pathway inhibitor)
- ANOS1 (anosmin 1)
- RENBP (renin binding protein)
- PI3 (peptidase inhibitor 3)
- TIMP2 (TIMP metallopeptidase inhibitor 2)
- WFDC2 (WAP four-disulfide core domain 2)
- PARK7 (Parkinsonism associated deglycase)
- WFDC1 (WAP four-disulfide core domain 1)
- WFDC5 (WAP four-disulfide core domain 5)
- TFPI2 (tissue factor pathway inhibitor 2)
- SPINK5 (serine peptidase inhibitor Kazal type 5)
- WFDC10A (WAP four-disulfide core domain 10A)
- WFIKKN1 (WAP, follistatin/kazal, immunoglobulin, kunitz and netrin domain containing 1)
- WFDC12 (WAP four-disulfide core domain 12)
- OPRPN (opiorphin prepropeptide)
- SERPINB1 (serpin family B member 1)
- A2ML1 (alpha-2-macroglobulin like 1)
- SLPI (secretory leukocyte peptidase inhibitor)
- WFDC3 (WAP four-disulfide core domain 3)
- TIMP1 (TIMP metallopeptidase inhibitor 1)
- WFDC8 (WAP four-disulfide core domain 8)

Further genes annotated to more specific terms (164):
A0A1D5QE29, A0A1D5QEU7, A2M, AGRN, AGT, AHSG, AMBP, ANXA2, APLP2, APP, BIN1, BIRC6, BIRC7, BST2, C3, C4B, C5, C6, CAPN2, CAST, CD109, CFI, CFLAR, COL28A1, COL6A3,
CPAMD8, CRB2, CRIM1, CSN2, CST11, CST12, CST5, CST6, CST8, CST9L, CSTA, CSTB, CSTL1, FETUB, FST, FSTL1, FSTL3, FSTL4, FSTL5, FURIN, GAPDH, GPC3, HRG, HTRA1, HTRA3,
HTRA4, IGFBP7, IGFBPL1, ITIH1, ITIH2, ITIH3, ITIH4, ITIH5, ITIH6, KAZALD1, KNG1, LOC106994543, LOC106995530, LOC693357, LOC701220, LOC701315, LOC701920, LOC702046, LOC703642, LOC712306, LOC713067, LOC713135, LOC714514, LOC716834, LOC721200,
LOC722294, LOC722305, LOC723314, LTF, LXN, NAIP, NLRP7, PAPLN, PCSK1N, PRNP, PSMF1, PTTG1, RARRES1, RECK, SERPINA1, SERPINA10, SERPINA11, SERPINA12, SERPINA3, SERPINA4, SERPINA5, SERPINA6, SERPINA7, SERPINA9, SERPINB10,
SERPINB11, SERPINB12, SERPINB13, SERPINB2, SERPINB5, SERPINB6, SERPINB7, SERPINB8, SERPINB9, SERPINC1, SERPIND1, SERPINE1, SERPINE2, SERPINE3, SERPINF1, SERPINF2, SERPING1, SERPINH1, SERPINI1, SLCO1A2, SLCO1B1, SLCO1B3, SLCO1C1, SLCO2A1, SLCO2B1,
SLCO3A1, SLCO4A1, SLCO4C1, SLCO5A1, SLCO6A1, SMOC1, SMOC2, SMR3A, SMR3B, SNCA, SORL1, SPARC, SPARCL1, SPINK13, SPINK14, SPINK2, SPINK4, SPINK6, SPINK7, SPINK8, SPINK9, SPINT1, SPINT2, SPINT3, SPINT4,
SPOCK1, SPOCK2, SPOCK3, THBS1, TIMP3, TIMP4, TMEFF1, TMEFF2, UCHL5, USP14, WFDC11, WFDC13, WFDC9, XIAP

Identifier: GO:0030414
Parent terms: is a enzyme inhibitor activity; is a peptidase regulator activity
Child terms with annotated genes: endopeptidase inhibitor activity (185); peptidyl-dipeptidase inhibitor activity (1)
